microRNA set: NONMMUG030117
Species: Mus musculus
Database: miEAA, NPInter mature

microRNAs (24):
- mmu-miR-10a-5p
- mmu-miR-1192
- mmu-miR-137-3p
- mmu-miR-143-3p
- mmu-miR-153-3p
- mmu-miR-181a-5p
- mmu-miR-181b-5p
- mmu-miR-1a-3p
- mmu-miR-206-3p
- mmu-miR-208a-3p
- mmu-miR-22-3p
- mmu-miR-296-5p
- mmu-miR-320-3p
- mmu-miR-330-5p
- mmu-miR-331-3p
- mmu-miR-335-5p
- mmu-miR-339-5p
- mmu-miR-370-3p
- mmu-miR-384-3p
- mmu-miR-448-3p
- mmu-miR-495-3p
- mmu-miR-499-5p
- mmu-miR-500-3p
- mmu-miR-670-3p
